# positive regulation of siRNA processing

Organism: Arabidopsis thaliana
Source: Gene Ontology annotations
Aspect: biological process
Evidence codes: IMP mutant phenotype

Any process that activates or increases the frequency, rate or extent of siRNA processing.

Genes annotated directly (1):
- AT1G54440 (Polynucleotidyl transferase, ribonuclease H fold protein with HRDC domain-containing protein): acts upstream of or within, IMP PMID:24726328

Identifier: GO:1903705
Synonyms: positive regulation of production of guide RNAs involved in RNA interference; positive regulation of production of siRNA involved in PTGS; positive regulation of production of siRNA involved in RNA interference; positive regulation of RNA interference, production of guide RNAs; positive regulation of RNA interference, production of siRNA; up regulation of production of guide RNAs involved in RNA interference
Parent terms: is a positive regulation of metabolic process; is a regulation of siRNA processing
Regulates: positively regulates siRNA processing
